# MP_INCREASED_ABDOMINAL_FAT_PAD_WEIGHT

Organism: Mus musculus
Source: MSigDB 2026.2.Mm, Mammalian Phenotype Ontology

greater than average weight of the encapsulated adipose tissue in the abdomen

Members (14):
Alkbh7, Ceacam2, Clec2h, Cyp19a1, Ghr, Gpr61, Gt(ROSA)26Sor, Il1r1, Lmna, Mc4r, Ntrk2, Terf2ip, Tsn, Zg16

Exact source: MP:0009286
